Organism: Homo sapiens
Source: Harmonizome dataset SynGO Synaptic Gene Annotations
Set type: biological term
Association: gene-biological terms associations from curated gene annotations
Measurement: association by literature curation

Genes (7):
SLC17A8 SLC17A7 SLC17A5 SLC17A6 SLC18A2 SLC32A1 SLC18A3

Gene set: synaptic vesicle neurotransmitter loading
